# SLC25A15

Organism: Homo sapiens
Source: miEAA, miRTarBase mature

microRNAs (29):
hsa-miR-1227-3p, hsa-miR-1295b-3p, hsa-miR-193b-3p, hsa-miR-1976, hsa-miR-218-5p, hsa-miR-24-3p, hsa-miR-3176, hsa-miR-3186-5p, hsa-miR-375-3p, hsa-miR-3922-3p, hsa-miR-423-3p, hsa-miR-4252, hsa-miR-4279, hsa-miR-4537, hsa-miR-455-3p, hsa-miR-4722-3p, hsa-miR-4731-5p, hsa-miR-5089-5p, hsa-miR-5589-5p, hsa-miR-619-5p, hsa-miR-6499-3p, hsa-miR-6506-5p, hsa-miR-6516-5p, hsa-miR-668-5p, hsa-miR-6720-3p,
hsa-miR-6727-3p, hsa-miR-6747-3p, hsa-miR-6807-5p, hsa-miR-7-5p
